Organism: Homo sapiens
Source: ChEA3 tissue library, adipose
Content: genes co-expressed with the factor in samples of this tissue

Co-expressed genes (300):
PMS2P4, ZNF473, TMT1B, ALKBH4, GYPE, AC006486.9, PUS7, TYW2, TAF1A, BORCS8-MEF2B, RP11-1074O12.1, RP1-179P9.3, ZNF696, ACP4, RPL5P22, MIOS, RPL37AP1, CTD-3148I10.9, RP11-162A23.5, RP11-349N19.2, RHOQP2, SPATA22, KLF1, ADIPOR1P2, AC104389.2,
MTCO1P53, RBMS2P1, VPS26BP1, AC104389.1, RP11-114M5.1, HNRNPA3P3, SYN1, CCDC28B, CTD-2647E9.1, GYPB, CCDC83, XKR5, OLA1P2, H2BC7, ZSCAN12, CDKN2D, RP11-545A16.3, FEZF2, MVB12B, RNLS, NDUFAF6, FAAP24, PHLDB3, HMGN2P46, ADGRG5,
ZNF830, CTD-2349B8.1, GTF2H1, TXNRD3, LIPT1, SNX29P2, RP11-104C4.6, YDJC, ZXDA, GLB1L, LCN15, ANKRD54, H2BC15, PVRIG, ADAMTSL5, AMACR, RNASEH2A, RP11-1070B7.3, S1PR4, HBG1, PTPRCAP, HBD, ZNF777, ARVCF, ZNF726,
SP140L, TOP6BL, HCCS, TXNL4A, RP11-192H23.4, MRM2, PAQR4, RP11-677N16.1, PNO1, CLYBL, MLLT3, DCK, RCOR1, DEDD2, NPHP1, MSH5, NAF1, SPRY3, PLGRKT, RPL30P14, EEF2KMT, WDR62, RRP7A, ZNF212, TFIP11,
H4C5, TRIM58, PRELID3B, BTRC, GMPR, KIAA1549, PTGER2, A1BG, TZMP1, AAGAB, FKBP3, DRAXIN, ZNF169, MRPL22, LINS1, DPH5, CPAP, MED11, GPAA1P2, RTEL1, ADCK2, C15orf61, SIRT3, AREG, LRP8,
ARHGEF39, LEO1, TMEM165, RETREG3, AC093838.4, ELP4, DCUN1D5, DNAAF1, H2AX, USP28, CHAF1A, RPS6KC1, AC240274.1, NPIPA8, SLC36A4, PDCL, SHARPIN, RAB5A, TOP3A, DCUN1D1, PSMD10, RHOXF2B, TRUB1, PPP6R2, PLEKHH3,
SDE2, TBC1D31, RP11-382A20.3, CSTF2T, ANAPC7, PLAGL2, BMAL1, NOG, PGM2L1, TATDN1, TREM1, AAR2, PTGES2, NARS1, SLC35B1, DARS2, EIF2S2P4, PHOSPHO1, LYRM2, UTP11, SIRAL1, POC1B-GALNT4, AKR1A1, COX18, ZC2HC1C,
RANGRF, ARFIP2, ATP4A, DIPK1B, H2BC18, GCDH, FBXO30, KCND2, NEDD1, RP5-862P8.2, TRNAU1AP, SLMAP, WDR73, NANOG, RGS10, WDR70, VPS9D1, MLH1, RFWD3, TVP23C, ATCAY, TEKT4P2, GRAMD4P3, FAM221A, RPIA,
MRTO4, ZNF717, WDR13, PLRG1, ST3GAL3, RHD, TTR, UBXN2A, TRIM27, EXOSC8, PLA2G4E, B4GALT7, TAFAZZIN, LSM7, TSPOAP1, RTTN, DOK1, DNAJA4, LGI2, PALM2AKAP2, GRPEL2, ABAT, H3C10, AGPAT4, COG8,
RNF20, GSR, NDUFB1, HSD3BP5, NBPF26, GFER, CCDC117, TMEM183A, UXS1, REPS1, KIAA1143, EVA1B, BCL7B, PSENEN, SIKE1, DNAJC17, DHX29, LRPAP1, POLE3, DHX57, APBB1, ZBTB43, GNAI3, PLEKHJ1, BLZF1,
MKRN1, DCAF12, JMJD6, GPSM2, WDR41, TMEM87A, USP37, ZNF850, NOL10, MRPS33, HDHD2, RNF4, CREB3, XPNPEP2, DHX58, CERK, XPR1, TMEM237, SLF2, TXNL1, SNCA, FLVCR1, TMED2, NME1, PSME4,
NBPF3, NUP133, FKBP14, NBPF15, RP11-611O2.3, WBP1, CWC22, GPHN, B9D2, TIMMDC1, CNPY2, CMAS, ATXN7L1, NOMO3, TULP3, CLN8, HBS1L, IDH3G, PIK3R4, SNTB1, AARSD1, DDX50, ITFG1, PRMT7, TXNDC16

Transcription factor: TIGD6 (tigger transposable element derived 6)
